fumarate hydratase activity
Schizosaccharomyces pombe, Gene Ontology annotations

Catalysis of the reaction: (S)-malate = fumarate + H2O.

Identifier: GO:0004333
Parent terms: is a hydro-lyase activity
Aspect: molecular function
Evidence codes: IBA biological aspect of ancestor; IEA electronic annotation; ISS sequence or structural similarity

Genes annotated directly (1):
- fum1 (fumarate hydratase): enables, IEA; ISS (occurs in nucleus; part of double-strand break repair); ISS (occurs in 2-micrometer circle DNA; part of fumarate metabolic process); ISS (occurs in mitochondrial matrix; part of tricarboxylic acid cycle); 2 more
